Compound: PF-06263507
Species: Homo sapiens
Database: DGIdb

Targets (16):
- TPBG (trophoblast glycoprotein): binder; ChEMBL, TTD
- TUBA1A (tubulin alpha 1a): inhibitor; ChEMBL
- TUBA1B (tubulin alpha 1b): inhibitor; ChEMBL
- TUBA1C (tubulin alpha 1c): inhibitor; ChEMBL
- TUBA3C (tubulin alpha 3c): inhibitor; ChEMBL
- TUBA3E (tubulin alpha 3e): inhibitor; ChEMBL
- TUBA4A (tubulin alpha 4a): inhibitor; ChEMBL
- TUBB (tubulin beta class I): inhibitor; ChEMBL
- TUBB1 (tubulin beta 1 class VI): inhibitor; ChEMBL
- TUBB2A (tubulin beta 2A class IIa): inhibitor; ChEMBL
- TUBB2B (tubulin beta 2B class IIb): inhibitor; ChEMBL
- TUBB3 (tubulin beta 3 class III): inhibitor; ChEMBL
- TUBB4A (tubulin beta 4A class IVa): inhibitor; ChEMBL
- TUBB4B (tubulin beta 4B class IVb): inhibitor; ChEMBL
- TUBB6 (tubulin beta 6 class V): inhibitor; ChEMBL
- TUBB8 (tubulin beta 8 class VIII): inhibitor; ChEMBL
